Organism: Homo sapiens
Source: ChEA3 tissue library, other lower GI
Content: genes co-expressed with the factor in samples of this tissue

Co-expressed genes (300):
TGIF2, TUBB6, PPP1R18, SOBP, GM2A, CNRIP1, GLIPR2, PDPN, BLMH, CTSC, STOM, FBXO17, ZCCHC24, CBX6, RSPO3, SYDE1, SRPX, TNFRSF21, OLFML1, BICD2, RFTN1, CDKN2C, RGMA, MEIS3, ADGRE5,
TRAFD1, BMERB1, ANXA6, PRPS1, SYT1, TM2D2, GFPT2, UCHL1, PLAU, CHST15, NFKB1, ZHX2, TMEM35A, RUNX1T1, LHFPL6, POLR3D, TPM2, SEPTIN6, SUSD3, CDIP1, PRKACA, PRRT1, FAM131B, NEXN, RP11-778D9.4,
NRSN2, MRAS, GNG10, RAB32, MAPRE2, PMP22, MAP1B, OSBPL5, RUSC2, PALM2AKAP2, GLI3, ROR2, JAM3, STMN3, COLGALT1, B4GAT1, SLIT3, COPZ2, ZC4H2, CHRDL2, KCNIP3, MGP, EBF1, NOLC1, FAM228A,
RPS10P27, PIM1, MRGPRF, WBP1L, TRAF3, LDLRAD3, RASL12, PLAT, IQSEC1, PTGES, ADAM19, ZNF423, RAN, RUBCNL, TGFB3, RAB31, HHIPL1, HOXA3, SNX12, MARVELD1, MTHFD2, SCG5, MAGEL2, SLC67A1-AS, OLFML3,
AHDC1, DPYSL2, CSF1, KIF26A, KCTD17, GNAO1, CALHM5, PLEKHO1, SLC16A2, EIF3F, NECAP2, GSTM5, HIC1, FAS, ARHGAP6, ANKRD13B, RTL8C, FMOD, MYD88, PCDHGC3, GLRX3, MSRB3, IFI16, AGPAT1, FNDC4,
UBE2L6, DCHS1, MAGEH1, TAGLN, THY1, EFS, ASH2L, ITGA5, FAM20C, PLEKHO2, EBF4, AEBP1, WIPF1, GPR161, PHF19, MAPKAPK2, IGFBP5, STARD3NL, ARHGAP31, RPP25, SLC43A3, EFNA5, PRSS21, ACVRL1, GNA14,
FYN, SHMT2, EIF5A2, RP13-488H8.1, PDLIM7, FBXO32, HOXC6, CDK4, UBE2R2, TXLNA, ZNF469, MYC, PLPP1, BOD1, SOCS3, KANK2, NDN, CHST2, RELB, LY6E, FXYD6, EEF1A1P38, RP11-667F9.1, LTBP1, FKBP7,
CORO1C, OAF, HIKESHI, CAVIN1, EPDR1, APBB1, ASB13, ARHGAP24, SHC1, PCDHB2, TGFB1I1, NRXN2, VSTM4, DCLRE1B, NOTCH3, WASF1, NLE1, GBP1, ICAM1, NACAD, TNC, TLE4, AC012501.3, HOXD11, WWC3,
LILRB2, COTL1, ELFN1, PHLDA1, DCTD, SH3BGRL, ITGB2, STXBP1, SALL2, CDKN2A, EFEMP2, CLMP, CD300LF, GYPC, MMP19, CMTM3, COL4A1, PLEKHA4, TAB1, CFC1, RP13-492C18.2, IRAG1, ADAMTS12, C1orf54, MYADM,
AC093166.1, KCTD10, ARSI, EPOP, TECTA, FAM78B, TNFSF12, ATP8A2, SH3KBP1, IFT52, ZNF746, CFL2, LOXL3, ATP1B2, TLN1, SORCS1, CCL2, LITAF, RP11-73M18.2, DLG4, PLPPR2, ARL13B, SGCG, MSN, ACTA2,
CSNK2A2, RP13-225O21.5, EID1, CCDC80, PGAM1, TCEAL7, SCARA3, NSMCE3, MPZL1, MSC, CALHM2, HSPA12B, AC017035.2, CCR1, MCTP1, AAR2, FADS1, SGCE, RSU1, KCNJ8, CAV2, FOXK1, PDLIM2, TSPAN9, COL1A1,
RP1-169K13.3, THBS1, KCNAB2, TCP11, TPST1, RETN, CDCA4, GREM1, ADARB1, RAP2B, SNN, FERMT2, IL15RA, LPCAT1, E2F3, CTSK, HEG1, CD40, OLFML2B, RGS16, HCK, CAV1, RP11-554D14.2, CEND1, MAN2B1

Transcription factor: HIVEP3 (HIVEP zinc finger 3)
